# obsolete glycosylation

Organism: Danio rerio
Source: ZFIN single-gene phenotypes, by affected structure or process
Aspect: biological process

OBSOLETE. The covalent attachment and further modification of carbohydrate residues to a substrate molecule.

Genes whose perturbation gives this phenotype (1):
- gmds (GDP-mannose 4,6-dehydratase): (decreased occurrence) gmds<rw685/rw685>; rw0Tg ZDB-PUB-090417-11

Identifier: GO:0070085
